Organism: Homo sapiens
Source: TransmiR v3, ChIP-seq

Level 1: binding at a predicted promoter (4):
- hsa-mir-4793
- hsa-mir-12136
- hsa-mir-4485
- hsa-mir-7-3

Transcription factor: ZNF25 (zinc finger protein 25)
